# RNF2 (ring finger protein 2)

Organism: Homo sapiens
Source: RegNetwork

Targets (12):
- PHC1 (polyhomeotic homolog 1)
- RING1 (ring finger protein 1)
- TFCP2 (transcription factor CP2)
- KMT2A (lysine methyltransferase 2A)
- PCGF6 (polycomb group ring finger 6)
- PCGF2 (polycomb group ring finger 2)
- KAT8 (lysine acetyltransferase 8)
- ABCB1 (ATP binding cassette subfamily B member 1)
- SMURF2 (SMAD specific E3 ubiquitin protein ligase 2)
- RYBP (RING1 and YY1 binding protein)
- CBX4 (chromobox 4)
- BMI1 (BMI1 proto-oncogene, polycomb ring finger)
